Organism: Mus musculus
Source: miEAA, miRPathDB WikiPathways mature

microRNAs (20):
mmu-miR-1258-5p mmu-miR-133a-3p mmu-miR-7220-5p mmu-miR-5626-3p mmu-miR-106b-5p mmu-miR-20b-5p mmu-miR-1a-3p mmu-miR-93-5p mmu-miR-125b-1-3p mmu-miR-6998-3p mmu-miR-34a-3p mmu-miR-7018-5p mmu-miR-27b-3p mmu-miR-146a-5p mmu-miR-17-3p mmu-miR-20a-5p mmu-miR-203-5p mmu-miR-7025-5p mmu-miR-146b-5p mmu-miR-106a-5p

microRNA set: Heart Development
